# Cardiospasm

Organism: Homo sapiens
Source: Enrichr library Rare Diseases AutoRIF ARCHS4 Predictions
Set type: genes associated with a disease
Resource: https://amp.pharm.mssm.edu/geneshot/

Genes (200):
TOM1 MFN2 ANAPC2 CMTR1 TBC1D2B CENPB CLUH LRRC59 ACTN4 CTNNA1 PLCB3 ACP2 NDST1 BLTP2 SRC PACSIN2 ABCD1 ARHGEF11 GALNT2 TRIP10 PXDC1 CAPNS1 ZC3H7B MAN2B1 TSPAN4
TMBIM1 SLC39A7 TFE3 CLCN7 COPG1 NOMO2 GANAB NECTIN2 UPF1 TMEM63B NOP9 ACSL1 IL13RA1 TGOLN2 MAT1A PVR ICAM1 BCL3 EHBP1L1 CTSA SLC4A2 RRBP1 H6PD CTSZ LAMP1
FOSL2 CAPZB LASP1 FCGRT ADIPOR2 TAOK2 PHRF1 NUCB1 GLUD1 FLII SRXN1 CFB INPPL1 STEAP3 CERS2 INF2 SURF4 ATP13A3 DNM2 KIF1C TPD52L2 SEC61A1 ZC3H12A UBE2Z NAGLU
GAA CHPF2 APH1A PSAP ANKRD52 INTS1 MYO1C FURIN NACC1 TRIM25 SDF4 GRINA MYO1E TJP2 ATRN PNPLA6 NIBAN2 ZDHHC5 ATXN7L3 CLPTM1 FAM120A SZRD1 CHMP4B C8A B4GALT5
PLXNB2 ACADVL WDR81 GAK RAB35 SLC39A14 HDLBP OGDH SCAF1 SQSTM1 AKT1 CYFIP1 NINJ1 ABCC1 BAG6 SQOR SPSB1 MGAT1 PLEKHM2 RXRA USP19 PTPA SBNO2 CREG1 PFKFB3
MYO9B PI4K2B ILRUN ARHGAP31 AKT1S1 TICAM1 NFKB2 MINK1 HTT MAPKAPK2 RAPGEF1 DLST SEPTIN9 CALR MAPKAP1 SMG5 EIF4G1 GNB2 POR CTSD ISY1-RAB43 ANO6 SPHK1 TMEM127 CAPN1
TPCN1 MYH9 P4HB PPIF AGPAT3 ESRRA NOMO1 LRP1 PTPN1 MOGS IER3 TBC1D9B TNS3 PC RNF19B USF2 KHNYN ERF ALDH4A1 APLP2 RNH1 NFE2L1 HEXB IGF2R ANXA11
SUPT6H AP1B1 EHD1 EPHX1 WDR1 PPARD GRN SLC12A4 TLN1 RAB20 TNIP1 MGAT4B RPS6KA4 CEBPB SIRPA EHD4 PKM OSGIN1 CDC42BPB RAB5C PRKACA ARHGEF2 GNS SLC38A10 OGFR
